Compound: PD091261
Species: Homo sapiens
Database: Probes & Drugs

Targets (4):
- OPRD1 (opioid receptor delta 1): cellular pActivity 5.5
- OPRK1 (opioid receptor kappa 1): cellular pActivity 6.55
- OPRM1 (opioid receptor mu 1): cellular pActivity 6.17
- OPRL1 (opioid related nociceptin receptor 1): cellular pActivity 8.1
